Disease: Mullegama-Klein-Martinez syndrome
Species: Drosophila melanogaster
Database: Alliance of Genome Resources disease annotations
Description: A syndromic X-linked intellectual disability characterized by global developmental delay with impaired intellectual development and poor speech and commonly associated with ear abnormalities, hearing loss, and dysmorphic facial features that has material basis in heterozygous or hemizygous mutation in the STAG2 gene on chromosome Xq25.
Identifier: DOID:0111845
Synonyms: MKMS; NEDXCF; X-linked neurodevelopmental disorder with craniofacial abnormalities
Parent terms: is a syndromic X-linked intellectual disability; is a X-linked recessive disease; is a Craniofacial Abnormalities
Evidence codes: IEA electronic annotation

Associated genes (2):
- SA1 (Stromalin 1): implicated via orthology, IEA based on STAG2 (Hsa)
- SA2 (Stromalin 2): implicated via orthology, IEA based on STAG2 (Hsa)
